# 5-diphosphoinositol pentakisphosphate 1-kinase activity

Organism: Danio rerio
Source: Gene Ontology annotations
Aspect: molecular function
Evidence codes: IBA biological aspect of ancestor; IEA electronic annotation

Catalysis of the reaction: ATP + 1D-myo-inositol 5-diphosphate pentakisphosphate = ADP + 1D-myo-inositol bisdiphosphate tetrakisphosphate.

Genes annotated directly (3):
- ppip5k1a (diphosphoinositol pentakisphosphate kinase 1a): enables, IEA
- ppip5k2 (diphosphoinositol pentakisphosphate kinase 2): enables, IBA; IEA
- ppip5k1b (diphosphoinositol pentakisphosphate kinase 1b): enables, IEA

Identifier: GO:0033857
Parent terms: is a diphosphoinositol pentakisphosphate kinase activity
